Phenotype: Anteverted nares (part 1 of 2)
Species: Homo sapiens
Database: Human Phenotype Ontology gene annotations
Description: Anteriorly-facing nostrils viewed with the head in the Frankfurt horizontal and the eyes of the observer level with the eyes of the subject. This gives the appearance of an upturned nose (upturned nasal tip).
Identifier: HP:0000463
Synonyms: Anteverted nose; Anteverted nostrils; Nasal tip, upturned; Nostrils anteverted; Upturned nares; Upturned nasal tip
Parent terms: is a Abnormal morphology of the nasal alae; is a Abnormal nostril morphology

Genes with this phenotype in their diseases (509):
- ABCC8: DEND syndrome (ORPHA:79134, occasional)
- ABCC9: Cantú syndrome (ORPHA:1517, frequent); hypertrichotic osteochondrodysplasia Cantu type (OMIM:239850)
- ACSL4: Alport syndrome-intellectual disability-midface hypoplasia-elliptocytosis syndrome (ORPHA:86818, very frequent)
- ACTB: Baraitser-Winter syndrome 1 (OMIM:243310)
- ACTG2 (actin gamma 2, smooth muscle): Familial visceral myopathy (ORPHA:2604, occasional)
- ADAMTS3: hennekam lymphangiectasia-lymphedema syndrome 3 (OMIM:618154, 1/2)
- ADAMTSL2: geleophysic dysplasia 1 (OMIM:231050); Geleophysic dysplasia (ORPHA:2623, frequent)
- ADGRG6 (adhesion G protein-coupled receptor G6): lethal congenital contracture syndrome 9 (OMIM:616503, 1/4)
- ADNP: ADNP-related multiple congenital anomalies - intellectual disability - autism spectrum disorder (OMIM:615873, 28/60)
- ADSL: adenylosuccinate lyase deficiency (OMIM:103050); Adenylosuccinate lyase deficiency (ORPHA:46, very frequent)
- AFF4: cognitive impairment - coarse facies - heart defects - obesity - pulmonary involvement - short stature - skeletal dysplasia syndrome (OMIM:616368, 1/3); Cognitive impairment-coarse facies-heart defects-obesity-pulmonary involvement-short stature-skeletal dysplasia syndrome (ORPHA:444077, very frequent)
- AGA (aspartylglucosaminidase): aspartylglucosaminuria (OMIM:208400)
- AHDC1: AHDC1-related intellectual disability - obstructive sleep apnea - mild dysmorphism syndrome (OMIM:615829, 5/13)
- AHI1: Joubert syndrome with ocular anomaly (ORPHA:220493, occasional); Isolated Joubert syndrome (ORPHA:475, occasional); Joubert syndrome 3 (OMIM:608629)
- AIFM1: spondyloepimetaphyseal dysplasia, Bieganski type (OMIM:300232, 4/4); Leukoencephalopathy-spondyloepimetaphyseal dysplasia syndrome (ORPHA:83629, occasional)
- AIMP2: leukodystrophy, hypomyelinating, 17 (OMIM:618006, 2/4)
- AKT1: Proteus syndrome (ORPHA:744, occasional)
- ALDH6A1 (aldehyde dehydrogenase 6 family member A1): methylmalonate semialdehyde dehydrogenase deficiency (OMIM:614105, 1/1)
- ALG13: ALG13-CDG (ORPHA:324422, occasional); developmental and epileptic encephalopathy, 36 (OMIM:300884)
- ALX4: Frontonasal dysplasia-alopecia-genital anomalies syndrome (ORPHA:228390, very frequent); frontonasal dysplasia with alopecia and genital anomaly (OMIM:613451, 2/2)
- AMMECR1: Alport syndrome-intellectual disability-midface hypoplasia-elliptocytosis syndrome (ORPHA:86818, very frequent)
- ANKRD11: 16q24.3 microdeletion syndrome (ORPHA:261250, occasional); KBG syndrome (OMIM:148050, 7/7); KBG syndrome (ORPHA:2332, frequent)
- ANTXR1: GAPO syndrome (OMIM:230740, 4/4); GAPO syndrome (ORPHA:2067, very frequent)
- AP2M1: Epilepsy with myoclonic-atonic seizures (ORPHA:1942, very rare)
- ARID1A: intellectual disability, autosomal dominant 14 (OMIM:614607, 1/1); Coffin-Siris syndrome (ORPHA:1465, frequent)
- ARID1B: Coffin-Siris syndrome (ORPHA:1465, frequent)
- ARID2: Coffin-Siris syndrome 6 (OMIM:617808, 2/3); Coffin-Siris syndrome (ORPHA:1465, frequent)
- ARL13B: Isolated Joubert syndrome (ORPHA:475, occasional)
- ARL3: Isolated Joubert syndrome (ORPHA:475, occasional); Joubert syndrome 35 (OMIM:618161)
- ARMC9: Isolated Joubert syndrome (ORPHA:475, occasional)
- ARX: Early infantile developmental and epileptic encephalopathy (ORPHA:1934, very rare)
- ASCC3: intellectual developmental disorder, autosomal recessive 81 (OMIM:620700, 1/11)
- ASH1L: intellectual developmental disorder, autosomal dominant 52 (OMIM:617796, 1/1)
- ASXL1: Bohring-Opitz syndrome (ORPHA:97297, occasional); Bohring-Opitz syndrome (OMIM:605039, 2/6)
- ASXL3: Bainbridge-Ropers syndrome (OMIM:615485, 5/8)
- ATAD3A: pontocerebellar hypoplasia, hypotonia, and respiratory insufficiency syndrome, neonatal lethal (OMIM:618810)
- ATIC: AICA-ribosiduria (OMIM:608688, 1/1)
- ATP6V0A2: autosomal recessive cutis laxa type 2A (OMIM:219200); Autosomal recessive cutis laxa type 2, classic type (ORPHA:357074, very frequent)
- ATP6V1A: Autosomal recessive cutis laxa type 2, classic type (ORPHA:357074, very frequent)
- ATP6V1B2 (ATPase H+ transporting V1 subunit B2): DOORS syndrome (ORPHA:79500, very frequent)
- ATP6V1E1: Autosomal recessive cutis laxa type 2, classic type (ORPHA:357074, very frequent); autosomal recessive cutis laxa type 2C (OMIM:617402, 2/2)
- ATRX: X-linked alpha-thalassemia-intellectual disability syndrome (ORPHA:847, frequent); intellectual disability-hypotonic facies syndrome, X-linked, 1 (OMIM:309580); alpha-thalassemia/impaired intellectual development syndrome, X-linked (OMIM:301040, 1/1)
- ATXN7L3: Harel-Tora neurodevelopmental syndrome (OMIM:621377, 2/9)
- AUTS2: Autism spectrum disorder due to AUTS2 deficiency (ORPHA:352490, occasional); autism spectrum disorder due to AUTS2 deficiency (OMIM:615834, 3/23)
- AXIN1: craniometadiaphyseal osteosclerosis with hip dysplasia (OMIM:620558, 1/1)
- B3GALT6: B3GALT6-related spondylodysplastic Ehlers-Danlos syndrome (ORPHA:536467, frequent)
- B3GLCT: Peters plus syndrome (ORPHA:709, occasional)
- B9D1: Isolated Joubert syndrome (ORPHA:475, occasional)
- B9D2: Isolated Joubert syndrome (ORPHA:475, occasional)
- BAP1: Kury-Isidor syndrome (OMIM:619762, 2/22)
- BCL11A: Dias-Logan syndrome (OMIM:617101, 2/8)
- BICRA: Coffin-Siris syndrome 12 (OMIM:619325, 2/12)
- BLTP1: Alkuraya-Kucinskas syndrome (OMIM:617822)
- BMP2: short stature, facial dysmorphism, and skeletal anomalies with or without cardiac anomalies 1 (OMIM:617877, 12/12)
- BORCS8 (BLOC-1 related complex subunit 8): neurodegeneration, infantile-onset, with optic atrophy and brain abnormalities (OMIM:620987, 2/5)
- BRAF: cardiofaciocutaneous syndrome 1 (OMIM:115150); Cardiofaciocutaneous syndrome (ORPHA:1340, very frequent)
- BRCA1: Fanconi anemia, complementation group S (OMIM:617883)
- BRD4: Cornelia de Lange syndrome 6 (OMIM:620568, 6/7); Cornelia de Lange syndrome (ORPHA:199, very frequent)
- BRF1: Cerebellar-facial-dental syndrome (ORPHA:444072, occasional)
- BRPF1: Distal deletion 3p syndrome (ORPHA:1620, occasional)
- BUB1B: mosaic variegated aneuploidy syndrome 1 (OMIM:257300)
- CACNA1B: neurodevelopmental disorder with seizures and nonepileptic hyperkinetic movements (OMIM:618497, 1/6)
- CACNA1E (calcium voltage-gated channel subunit alpha1 E): Early infantile developmental and epileptic encephalopathy (ORPHA:1934, very rare)
- CAMTA1: Non-progressive cerebellar ataxia with intellectual disability (ORPHA:314647, frequent); cerebellar dysfunction with variable cognitive and behavioral abnormalities (OMIM:614756)
- CANT1: Desbuquois syndrome (ORPHA:1425, very frequent)
- CASK: Early infantile developmental and epileptic encephalopathy (ORPHA:1934, very rare)
- CBL: CBL-related disorder (OMIM:613563, 1/3)
- CBY1: Isolated Joubert syndrome (ORPHA:475, occasional)
- CC2D2A: Joubert syndrome with oculorenal defect (ORPHA:2318, occasional); Joubert syndrome with hepatic defect (ORPHA:1454, occasional)
- CCDC8: 3M syndrome (ORPHA:2616, very frequent); 3M syndrome 3 (OMIM:614205, 3/6)
- CD96: C syndrome (OMIM:211750); C syndrome (ORPHA:1308, very frequent)
- CDC42BPB: Chilton-Okur-Chung neurodevelopmental syndrome (OMIM:619841, 2/14)
- CDH11: Elsahy-Waters syndrome (OMIM:211380, 1/1)
- CDKL5 (cyclin dependent kinase like 5): Early infantile developmental and epileptic encephalopathy (ORPHA:1934, very rare); developmental and epileptic encephalopathy, 2 (OMIM:300672)
- CDON (cell adhesion associated, oncogene regulated): Microform holoprosencephaly (ORPHA:280200, occasional)
- CEP104 (centrosomal protein 104): Isolated Joubert syndrome (ORPHA:475, occasional)
- CEP120: Joubert syndrome with ocular anomaly (ORPHA:220493, occasional); Isolated Joubert syndrome (ORPHA:475, occasional)
- CEP290: Joubert syndrome with oculorenal defect (ORPHA:2318, occasional)
- CEP41: Joubert syndrome with ocular anomaly (ORPHA:220493, occasional); Isolated Joubert syndrome (ORPHA:475, occasional)
- CEP55 (centrosomal protein 55): multinucleated neurons-anhydramnios-renal dysplasia-cerebellar hypoplasia-hydranencephaly syndrome (OMIM:236500)
- CERT1: intellectual disability, autosomal dominant 34 (OMIM:616351, 1/3)
- CHASERR: neurodevelopmental disorder with dysmorphic facies, absent speech and ambulation, and brain abnormalities (OMIM:621012, 2/2)
- CHD2: Epilepsy with myoclonic-atonic seizures (ORPHA:1942, very rare)
- CHMP1A: pontocerebellar hypoplasia type 8 (OMIM:614961, 1/6)
- CHN1: Duane retraction syndrome (ORPHA:233, frequent)
- CLCF1: Crisponi syndrome (ORPHA:1545, very frequent)
- CNOT2: intellectual developmental disorder with nasal speech, dysmorphic facies, and variable skeletal anomalies (OMIM:618608, 3/3)
- CNOT3: intellectual developmental disorder with speech delay, autism, and dysmorphic facies (OMIM:618672, 1/16)
- COG1: COG1-congenital disorder of glycosylation (OMIM:611209)
- COG8: COG8-congenital disorder of glycosylation (OMIM:611182, 1/4)
- COL11A1: fibrochondrogenesis 1 (OMIM:228520); Stickler syndrome type 2 (OMIM:604841, 1/2); Marshall syndrome (ORPHA:560, very frequent); 2 more
- COL11A2: otospondylomegaepiphyseal dysplasia, autosomal dominant (OMIM:184840, 27/28); Fibrochondrogenesis (ORPHA:2021, frequent); fibrochondrogenesis 2 (OMIM:614524, 2/2); 2 more
- COL27A1: Steel syndrome (OMIM:615155, 2/2)
- COL2A1: Stickler syndrome type 1 (OMIM:108300)
- CPLANE1: Isolated Joubert syndrome (ORPHA:475, occasional)
- CPSF3: neurodevelopmental disorder with microcephaly, hypotonia, nystagmus, and seizures (OMIM:619876, 2/8)
- CREBBP: Menke-Hennekam syndrome 1 (OMIM:618332, 11/24); Menke-Hennekam syndrome (ORPHA:592574, frequent)
- CRIPT: Rothmund-Thomson syndrome type 3 (OMIM:615789, 2/2)
- CRIPTO: Microform holoprosencephaly (ORPHA:280200, occasional)
- CRLF1: Cold-induced sweating syndrome 1 (OMIM:272430); Crisponi syndrome (ORPHA:1545, very frequent)
- CSGALNACT1: skeletal dysplasia, mild, with joint laxity and advanced bone age (OMIM:618870, 2/3); Desbuquois syndrome (ORPHA:1425, very frequent)
- CSNK2A1: Okur-Chung neurodevelopmental syndrome (OMIM:617062, 1/5)
- CSPP1: Isolated Joubert syndrome (ORPHA:475, occasional)
- CTCF: CTCF-related neurodevelopmental disorder (OMIM:615502, 6/46); CTCF-related neurodevelopmental disorder (ORPHA:363611, occasional)
- CUL7: 3M syndrome (ORPHA:2616, very frequent); 3M syndrome 1 (OMIM:273750, 1/1)
- DDB1: White-Kernohan syndrome (OMIM:619426, 1/8)
- DDX3X: intellectual disability, X-linked 102 (OMIM:300958)
- DHCR24: desmosterolosis (OMIM:602398)
- DHCR7: Smith-Lemli-Opitz syndrome (ORPHA:818, very frequent); Smith-Lemli-Opitz syndrome (OMIM:270400, 11/11)
- DHX37: neurodevelopmental disorder with brain anomalies and with or without vertebral or cardiac anomalies (OMIM:618731, 1/5)
- DICER1: global developmental delay - lung cysts - overgrowth - Wilms tumor syndrome (OMIM:618272, 1/2)
- DIS3L2: Perlman syndrome (ORPHA:2849, frequent)
- DISP1: Microform holoprosencephaly (ORPHA:280200, occasional)
- DLK1: Kagami-Ogata syndrome due to maternal 14q32.2 microdeletion (ORPHA:254528, occasional); Temple syndrome due to maternal uniparental disomy of chromosome 14 (ORPHA:96184, occasional); Kagami-Ogata syndrome due to paternal uniparental disomy of chromosome 14 (ORPHA:96334, occasional)
- DLL1: Microform holoprosencephaly (ORPHA:280200, occasional)
- DLL3: Autosomal recessive spondylocostal dysostosis (ORPHA:2311, occasional)
- DMXL2: Early infantile developmental and epileptic encephalopathy (ORPHA:1934, very rare)
- DNMT3A: Tatton-Brown-Rahman overgrowth syndrome (OMIM:615879, 1/1)
- DNMT3B: immunodeficiency-centromeric instability-facial anomalies syndrome 1 (OMIM:242860)
- DOCK3: neurodevelopmental disorder with impaired intellectual development, hypotonia, and ataxia (OMIM:618292)
- DOCK7 (dedicator of cytokinesis 7): developmental and epileptic encephalopathy, 23 (OMIM:615859, 2/3); Early-onset epileptic encephalopathy-cortical blindness-intellectual disability-facial dysmorphism syndrome (ORPHA:411986, frequent)
- DPF2: Coffin-Siris syndrome 7 (OMIM:618027, 1/8); Coffin-Siris syndrome (ORPHA:1465, frequent)
- DPYD: Dihydropyrimidine dehydrogenase deficiency (ORPHA:1675, occasional)
- DVL1: autosomal dominant Robinow syndrome 2 (OMIM:616331, 10/11); autosomal dominant Robinow syndrome 1 (OMIM:180700, 3/6); Autosomal dominant Robinow syndrome (ORPHA:3107, very frequent)
- DVL3: Autosomal dominant Robinow syndrome (ORPHA:3107, very frequent); autosomal dominant Robinow syndrome 3 (OMIM:616894, 4/4)
- DYNC1I2: neurodevelopmental disorder with microcephaly and structural brain anomalies (OMIM:618492, 3/3)
- EBF3: hypotonia, ataxia, and delayed development syndrome (OMIM:617330, 1/3)
- ECEL1: distal arthrogryposis type 5D (OMIM:615065)
- EFTUD2: mandibulofacial dysostosis-microcephaly syndrome (OMIM:610536)
- EHMT1: Kleefstra syndrome due to 9q34 microdeletion (ORPHA:96147, very frequent); Kleefstra syndrome 1 (OMIM:610253, frequent)
- EIF4A2 (eukaryotic translation initiation factor 4A2): neurodevelopmental disorder with hypotonia and speech delay, with or without seizures (OMIM:620455, 1/1)
- ELN: Williams-Beuren syndrome (OMIM:194050, frequent)
- ERF: Chitayat syndrome (OMIM:617180, 3/6)
- ESAM: neurodevelopmental disorder with intracranial hemorrhage, seizures, and spasticity (OMIM:620371, 1/1)
- EXOSC1: pontocerebellar hypoplasia, type 1F (OMIM:619304, 1/1)
- EXOSC2: retinitis pigmentosa-hearing loss-premature aging-short stature-facial dysmorphism syndrome (OMIM:617763, 1/3)
- EXTL3: Skeletal dysplasia-T-cell immunodeficiency-developmental delay syndrome (ORPHA:508533, occasional); immunoskeletal dysplasia with neurodevelopmental abnormalities (OMIM:617425, 1/2)
- FAM149B1: Joubert syndrome 36 (OMIM:618763, 1/4)
- FAM20C: Osteosclerotic bone dysplasia (ORPHA:1832, very frequent)
- FBN1: Acromicric dysplasia (ORPHA:969, very frequent); Shprintzen-Goldberg syndrome (ORPHA:2462, occasional); Geleophysic dysplasia (ORPHA:2623, frequent); 1 more
- FBXO11: intellectual developmental disorder with dysmorphic facies and behavioral abnormalities (OMIM:618089, 1/20)
- FBXO22: Tayoun-Maawali syndrome (OMIM:621184, 3/14)
- FBXO31: intellectual developmental disorder, autosomal recessive 45 (OMIM:615979, 1/5)
- FGD1: Aarskog-Scott syndrome (ORPHA:915, frequent); Aarskog-Scott syndrome, X-linked (OMIM:305400, 14/16)
- FGF3: Otodental syndrome (ORPHA:2791, frequent)
- FGF8: Microform holoprosencephaly (ORPHA:280200, occasional)
- FGFR1: Microform holoprosencephaly (ORPHA:280200, occasional); osteoglophonic dysplasia (OMIM:166250); Osteoglosphonic dysplasia (ORPHA:2645, frequent)
- FGFR2: Beare-Stevenson cutis gyrata syndrome (OMIM:123790, 1/1); Apert syndrome (OMIM:101200, 1/2); Cutis gyrata-acanthosis nigricans-craniosynostosis syndrome (ORPHA:1555, occasional)
- FGFR3: Achondroplasia (ORPHA:15, frequent)
- FH: fumaric aciduria (OMIM:606812); Fumaric aciduria (ORPHA:24, occasional)
- FIG4: Yunis-Varon syndrome (OMIM:216340, 16/21); Yunis-Varon syndrome (ORPHA:3472, frequent)
- FILIP1: neuromuscular disorder, congenital, with dysmorphic facies (OMIM:620775, 1/5)
- FLI1: Jacobsen syndrome (ORPHA:2308, frequent)
- FLNB: spondylocarpotarsal synostosis syndrome (OMIM:272460)
- FOXH1 (forkhead box H1): Microform holoprosencephaly (ORPHA:280200, occasional)
- FRMD4A: severe intellectual disability-corpus callosum agenesis-facial dysmorphism-cerebellar ataxia syndrome (OMIM:616819); Severe intellectual disability-corpus callosum agenesis-facial dysmorphism-cerebellar ataxia syndrome (ORPHA:466688, frequent)
- FRYL: Pan-Chung-Bellen syndrome (OMIM:621049, 2/14)
- FTO (FTO alpha-ketoglutarate dependent dioxygenase): lethal polymalformative syndrome, Boissel type (OMIM:612938, 7/7)
- FZD2: Autosomal dominant Robinow syndrome (ORPHA:3107, very frequent)
- GAD1: developmental and epileptic encephalopathy 89 (OMIM:619124, 2/11)
- GAS1: Microform holoprosencephaly (ORPHA:280200, occasional)
- GBA1: Gaucher disease perinatal lethal (OMIM:608013); Fetal Gaucher disease (ORPHA:85212, frequent)
- GCSH: multiple mitochondrial dysfunctions syndrome 7 (OMIM:620423, 1/1)
- GDF11: vertebral hypersegmentation and orofacial anomalies (OMIM:619122, 1/6)
- GJA1: Oculodentodigital dysplasia (ORPHA:2710, frequent); oculodentodigital dysplasia (OMIM:164200)
- GJA5: chromosome 1q21.1 deletion syndrome (OMIM:612474, 1/21)
- GJA8: chromosome 1q21.1 deletion syndrome (OMIM:612474, 1/21)
- GLI2: Microform holoprosencephaly (ORPHA:280200, occasional)
- GLI3: Pallister-Hall syndrome (ORPHA:672, frequent); Pallister-Hall syndrome (OMIM:146510, occasional)
- GLUL (glutamate-ammonia ligase): congenital brain dysgenesis due to glutamine synthetase deficiency (OMIM:610015, 1/2)
- GMNN: Meier-Gorlin syndrome 6 (OMIM:616835, 1/3)
- GNAI1: neurodevelopmental disorder with hypotonia, impaired speech, and behavioral abnormalities (OMIM:619854, 8/24)
- GNAO1: Early infantile developmental and epileptic encephalopathy (ORPHA:1934, very rare)
- GNPAT: rhizomelic chondrodysplasia punctata type 2 (OMIM:222765)
- GNPTAB: mucolipidosis type II (OMIM:252500)
- GNS: mucopolysaccharidosis type 3D (OMIM:252940, 1/3)
- GPAA1: Neurodevelopmental delay-seizures-ophthalmic anomalies-osteopenia-cerebellar atrophy syndrome (ORPHA:529665, frequent); glycosylphosphatidylinositol biosynthesis defect 15 (OMIM:617810, 4/10)
- GPC3: Simpson-Golabi-Behmel syndrome (ORPHA:373, frequent); Simpson-Golabi-Behmel syndrome type 1 (OMIM:312870, 2/7)
- GPC4: Simpson-Golabi-Behmel syndrome (ORPHA:373, frequent)
- GPC6: Autosomal recessive omodysplasia (ORPHA:93329, very frequent)
- GRIN1: Early infantile developmental and epileptic encephalopathy (ORPHA:1934, very rare)
- GRM7: Early infantile developmental and epileptic encephalopathy (ORPHA:1934, very rare)
- H3-3A: Bryant-Li-Bhoj neurodevelopmental syndrome 1 (OMIM:619720, 4/33)
- H4C5: Tessadori-Van Haaften neurodevelopmental syndrome 3 (OMIM:619950, 1/17)
- HDAC4: 2q37 microdeletion syndrome (OMIM:600430, 4/6); 2q37 microdeletion syndrome (ORPHA:1001, frequent)
- HDAC8: Cornelia de Lange syndrome 5 (OMIM:300882, 2/5); Cornelia de Lange syndrome (ORPHA:199, very frequent)
- HECW2: neurodevelopmental disorder with hypotonia, seizures, and absent language (OMIM:617268)
- HES7: Autosomal recessive spondylocostal dysostosis (ORPHA:2311, occasional)
- HIC1: Miller-Dieker syndrome (ORPHA:531, very frequent)
- HIVEP2: intellectual developmental disorder, autosomal dominant 43 (OMIM:616977, 1/3)
- HK1: neurodevelopmental disorder with visual defects and brain anomalies (OMIM:618547, 1/7)
- HOXB1 (homeobox B1): facial paresis, hereditary congenital, 3 (OMIM:614744, 3/3)
- HPDL: neurodevelopmental disorder with progressive spasticity and brain white matter abnormalities (OMIM:619026, 2/12)
- HRAS: Costello syndrome (OMIM:218040); large congenital melanocytic nevus (OMIM:137550)
- HYLS1: Isolated Joubert syndrome (ORPHA:475, occasional)
- IDUA (alpha-L-iduronidase): Hurler syndrome (OMIM:607014); Hurler syndrome (ORPHA:93473, very frequent)
- IER3IP1: microcephaly, epilepsy, and diabetes syndrome 1 (OMIM:614231)
- IFT122: Cranioectodermal dysplasia (ORPHA:1515, frequent); cranioectodermal dysplasia 1 (OMIM:218330)
- IFT43: Cranioectodermal dysplasia (ORPHA:1515, frequent)
- IFT52: Cranioectodermal dysplasia (ORPHA:1515, frequent)
- IFT56: biliary, renal, neurologic, and skeletal syndrome (OMIM:619534, 1/6)
- IFT74: Isolated Joubert syndrome (ORPHA:475, occasional)
- IKZF2: ICHAD syndrome (OMIM:621234, 1/1)
- IL6ST: immunodeficiency 94 with autoinflammation and dysmorphic facies (OMIM:619750, 1/1)
- INPP5E: Joubert syndrome with ocular anomaly (ORPHA:220493, occasional); Isolated Joubert syndrome (ORPHA:475, occasional); Joubert syndrome 1 (OMIM:213300); 1 more
- INPPL1: opsismodysplasia (OMIM:258480)
- INSR: Rabson-Mendenhall syndrome (ORPHA:769, occasional)
- IRX5: craniofacial dysplasia - osteopenia syndrome (OMIM:611174, 5/5)
- JKAMP: neurodevelopmental disorder with seizures and impaired intellectual and language development (OMIM:621533, 1/1)
- KATNB1: lissencephaly 6 with microcephaly (OMIM:616212, 1/5)
- KATNIP: Isolated Joubert syndrome (ORPHA:475, occasional); Joubert syndrome 26 (OMIM:616784)
- KCNA1: Early infantile developmental and epileptic encephalopathy (ORPHA:1934, very rare)
- KCNE5 (potassium voltage-gated channel subfamily E regulatory subunit 5): Alport syndrome-intellectual disability-midface hypoplasia-elliptocytosis syndrome (ORPHA:86818, very frequent)
- KCNH1 (potassium voltage-gated channel subfamily H member 1): Temple-Baraitser syndrome (ORPHA:420561, occasional)
- KCNJ11: DEND syndrome (ORPHA:79134, occasional)
- KCNJ8: Cantú syndrome (ORPHA:1517, frequent)
- KCNK3 (potassium two pore domain channel subfamily K member 3): developmental delay with sleep apnea (OMIM:621402, 2/2)
- KCTD1: scalp-ear-nipple syndrome (OMIM:181270, occasional)
- KDM1A: palatal anomalies-widely spaced teeth-facial dysmorphism-developmental delay syndrome (OMIM:616728, 2/3); Palatal anomalies-widely spaced teeth-facial dysmorphism-developmental delay syndrome (ORPHA:477993, occasional)
- KDM2B (lysine demethylase 2B): neurodevelopmental disorder with congenital cardiac defects and variable renal and ocular abnormalities (OMIM:621474, 1/8)
- KDM4B: intellectual developmental disorder, autosomal dominant 65 (OMIM:619320, 3/18)
- KDM5A: El Hayek-Chahrour neurodevelopmental disorder (OMIM:620820, 1/9)
- KDM6A: Kabuki syndrome 1 (OMIM:147920, 3/3)
- KDM6B: neurodevelopmental disorder with coarse facies and mild distal skeletal abnormalities (OMIM:618505, 4/4)
- KIAA0586: Isolated Joubert syndrome (ORPHA:475, occasional)
- KIAA0753: Isolated Joubert syndrome (ORPHA:475, occasional); orofaciodigital syndrome XV (OMIM:617127, 1/1)
- KICS2: autosomal recessive intellectual developmental disorder 83 (OMIM:621100, 1/6)
- KIF11: Microcephaly-chorioretinopathy-lymphedema syndrome (ORPHA:2526, occasional); microcephaly with or without chorioretinopathy, lymphedema, or impaired intellectual development (OMIM:152950)
- KIF14: lethal fetal cerebrorenogenitourinary agenesis/hypoplasia syndrome (OMIM:616258, 1/2)
- KIF15: 21q22.11q22.12 microdeletion syndrome (ORPHA:261323, occasional)
- KLHL15: intellectual developmental disorder, X-linked 103 (OMIM:300982, 1/1)
- KMT2D: Kabuki syndrome 1 (OMIM:147920, 3/3)
- KNSTRN: Combined immunodeficiency with facio-oculo-skeletal anomalies (ORPHA:221139, frequent)
- KRAS: cardiofaciocutaneous syndrome 2 (OMIM:615278); cardiofaciocutaneous syndrome 1 (OMIM:115150); Oculoectodermal syndrome (ORPHA:3339, frequent); 2 more
- LFNG: Autosomal recessive spondylocostal dysostosis (ORPHA:2311, occasional)
- LGI1: Early infantile developmental and epileptic encephalopathy (ORPHA:1934, very rare)
- LIFR: Stüve-Wiedemann syndrome 1 (OMIM:601559, 6/6)
- LMBRD2: developmental delay with variable neurologic and brain abnormalities (OMIM:619694, 1/10)
- LONP1: CODAS syndrome (OMIM:600373, 4/4); CODAS syndrome (ORPHA:1458, very frequent)
- LRPPRC: congenital lactic acidosis, Saguenay-Lac-Saint-Jean type (OMIM:220111)
- LRRC8C: telangiectasia, impaired intellectual development, microcephaly, metaphyseal dysplasia, eye abnormalities, and short stature (OMIM:621056, 2/2)
- LTBP3: Acromicric dysplasia (ORPHA:969, very frequent); geleophysic dysplasia 3 (OMIM:617809, 1/3); Geleophysic dysplasia (ORPHA:2623, frequent)
- LZTR1: Noonan syndrome 2 (OMIM:605275, 3/20)
- MAB21L1: cerebellar, ocular, craniofacial, and genital syndrome (OMIM:618479, 1/1); Cerebello-oculo-facio-genital syndrome (ORPHA:495875, frequent)
- MADD: neurodevelopmental disorder with dysmorphic facies, impaired speech, and hypotonia (OMIM:619005, 1/9)
- MAFB: Duane retraction syndrome (ORPHA:233, frequent)
- MAP2K1: cardiofaciocutaneous syndrome 1 (OMIM:115150); Cardiofaciocutaneous syndrome (ORPHA:1340, very frequent)
- MAP2K2: cardiofaciocutaneous syndrome 1 (OMIM:115150); Cardiofaciocutaneous syndrome (ORPHA:1340, very frequent)
- MAP3K7: cardiospondylocarpofacial syndrome (OMIM:157800, 5/7)
- MAPK1: Noonan syndrome 13 (OMIM:619087, 1/7)
- MARK2: autosomal dominant intellectual developmental disorder 76 (OMIM:621285, 1/13)
- MARS2: combined oxidative phosphorylation defect type 25 (OMIM:616430, 2/2)
- MAU2: Cornelia de Lange syndrome 7 (OMIM:621570, 7/17); Cornelia de Lange syndrome (ORPHA:199, very frequent)
- MECP2: intellectual developmental disorder, X-linked, syndromic, Lubs type (OMIM:300260, 1/7)
- MED12L: Nizon-Isidor syndrome (OMIM:618872, 1/7)
- MED16: Guillouet-Gordon syndrome (OMIM:621220, 1/21)
- MED25: congenital cataract-microcephaly-nevus flammeus simplex-severe intellectual disability syndrome (OMIM:616449, 2/5); Basel-Vanagaite-Smirin-Yosef syndrome (ORPHA:464738, occasional)
- MED27: neurodevelopmental disorder with spasticity, cataracts, and cerebellar hypoplasia (OMIM:619286, 2/14)
